Organism: Rattus norvegicus
Source: Alliance of Genome Resources disease annotations
Evidence codes: IEA electronic annotation

Associated genes (1):
- Cabp2 (calcium binding protein 2): implicated via orthology, IEA based on CABP2 (Hsa), Cabp2 (Mmu)

Disease: autosomal recessive nonsyndromic deafness 93
An autosomal recessive nonsyndromic deafness that has material basis in mutation in the CABP2 gene on chromosome 11q13.
Identifier: DOID:0110537
Synonyms: autosomal recessive deafness 93; AUTOSOMAL RECESSIVE NONSYNDROMIC HEARING LOSS 93; CABP2-RELATED CONDITION; CABP2-RELATED DISORDERS; DFNB93
Parent terms: is a autosomal recessive nonsyndromic deafness
